Organism: Homo sapiens
Source: ChEA3 tissue library, lung
Content: genes co-expressed with the factor in samples of this tissue

Co-expressed genes (300):
RP11-131M6.1, GRIFIN, ETDB, OR10AB1P, RP11-672F9.1, GPAA1P1, CYP4A26P, RP13-228J13.10, REG3G, RP11-84A14.6, CLDN34, BCRP1, RP11-402G3.5, RP11-741G21.1, XX-FW81066F1.2, RP13-644M16.4, RP11-346J10.2, GPR79P, OR56B4, AC007272.3, RP11-166N6.3, FAM25BP, TRIM26BP, DEFB109B, RP11-481L19.3,
RP11-481L19.2, OR5BK1P, OR8T1P, HCG22, ENPP7P7, AC131097.4, AC055876.1, RP11-848G14.2, MRPL35P3, RP11-403I13.4, CTC-312O10.2, FXYD6-FXYD2, OR2A42, KRT18P60, RP11-508N22.9, AL450992.6, CTD-2649C14.1, RP13-210D15.4, RNF186, OR6U2P, OR5E1P, RP11-477J21.2, AC004381.8, NIPA2P1, RP11-403I13.9,
CTD-2285G11.1, CCL27, RP1-172H20.4, RP11-586K12.13, BMS1P21, IFITM4P, RP11-303G3.6, FAM74A3, RP11-613H2.1, RHOXF1P1, MED28P8, RPL23AP34, AC005779.2, FAM25A, ENPP7P5, NUP210P3, OR7E101P, SPINK7, RP11-113C12.4, AC090774.2, CTC-250P20.2, RP11-15B24.3, RP3-511B24.5, PDZK1P1, ACSM5P1,
PFN1P4, AC093063.2, TUBA3E, AC073464.7, CSPG4P5, OR2A1, RP11-100G15.12, AC009120.3, RP11-1281K21.2, BMS1P3, PGBD4P3, SIGLEC22P, FAM238A, RP11-322N21.2, BMS1P7, RP11-576N17.3, C14orf180, RP5-937E21.8, CCDC196, AGAP13P, LGALS9DP, RP11-402G3.3, DPPA2P4, AC007283.4, RP11-702H23.2,
OR5BA1P, GOLGA8M, BP-2171C21.2, CLCP1, RP11-403P17.5, OOSP1, RP11-690I21.3, GS1-124K5.8, AC073135.8, CICP6, RP11-231C14.6, OR52V1P, AQP2, PLGLA, RP11-644F5.15, OR6E1P, SPATA20P1, RP11-343C2.9, RP11-727A23.8, SMIM10L2B, OR52H2P, RP11-752G15.4, RP11-192I24.1, COX7BP2, OR5BT1P,
RP13-210D15.9, CYP2G1P, KRT8P47, PTP4A1P6, RP11-23J9.7, FAM151A, RP11-382B18.5, RP11-368M16.7, ENPP7P4, RSU1P3, PCBP2P1, RP11-141C7.2, HMGN2P28, RP11-343C2.7, RP11-605P22.1, RP11-157L3.6, RP11-346M5.1, VENTXP6, YTHDF3, RP4-665N4.4, RP11-106M3.2, RP11-506K19.1, RP5-1173I20.1, RP11-192N10.2, TSSK1B,
RP11-182J1.14, IGHE, MYH7, UGT2B10, CDRT15, AC018804.6, ANKRD62P1, AC213203.1, DPYS, PDE4DIPP4, RP11-505K9.4, RP11-645C24.4, PLGLB2, RP11-123K3.4, RP11-274B21.13, RP11-369J21.13, TSSK2, KRTAP5-2, LAP3, PFN1P3, RP11-23J9.6, RP11-686G8.1, IRF5P1, CR848007.2, RP11-266K4.1,
ADAM21, TDH, PFN1P6, LINC02881, AC010642.2, DPPA2P3, RPL23AP51, RP11-1305N21.3, PFN1P8, NUTF2P3, C5orf67, VPS11, WASHC2FP, AL365273.1, KIAA0040, PPP1R2P4, DEFB109A, AC007875.2, AC243587.1, HMGN2P5, CSPG4P13, LY6L, RP11-986G18.3, RP11-551L14.8, ULK4P2,
CTD-2313N18.7, MBL3P, ACKR5, RP11-184J23.2, RPS21P4, GUCY2C, RP11-1280N14.3, HCG27, GKN3P, CTB-161M19.2, ZNF705A, AC023908.1, ZDHHC4P1, RP11-340E6.1, FOXS1, TMED11P, RP11-474N8.9, OR56A7P, ZNF512, CYP4F25P, UGT2B17, TRGV1, AC027682.1, GPR146, RP1-172N19.1,
AC114737.3, DEFB109D, RP11-795F19.5, IMPA1P1, AC005822.1, HMGN2P35, HMGN2P38, RP4-614O4.11, RNASE2, BMS1P4, RP11-440I14.4, ZP3RP, CYP4F60P, RP11-213G2.1, RP11-322E11.6, AC007389.1, AC005041.11, RP11-404P21.9, RP11-250H24.2, CTC-527H23.1, ANKRD18CP, RP11-50E11.2, RBBP4P2, CH17-385C13.2, OR2A4,
RP11-392E22.5, TAS2R12P, MRPS6P2, RNASE3, CSNK2A3, SEC22B, AC144568.4, TMED6, AP005242.1, CTD-2547E10.6, CDRT15P1, RP11-206L10.8, BTNL10P, FAM91A3P, TNNI3K, RP11-360D2.1, SNX18P26, RP11-74M13.5, FAM91A1, GCSHP3, ENDOU, CLEC19A, AC018735.1, CASP1P2, INS-IGF2,
RP11-697N18.3, TSGA10IP, CADM3, BPIFA4P, ENPP7P1, UBE2Q2P11, SMURF2P1, HSD3BP5, TUBA3D, PRSS51, PPP1R2P6, REP15, PGAM2, RP13-33H18.1, RP11-342A23.1, ANKRD20A17P, GJA9, OR2C3, PARGP1, ESRRAP2, ENPP7P14, HMGB3P20, RPSAP41, TRPV5, ACMSD

Transcription factor: CDX1 (caudal type homeobox 1)
